Transcription factor: Zbtb40 (zinc finger and BTB domain containing 40)
Species: Mus musculus
Database: DoRothEA, low-confidence levels D and E
Confidence scale: A (highest, curated) to E (lowest, predicted from motifs or co-expression)

Confidence E, positive mode of regulation (345):
6430548M08Rik, A430005L14Rik, Abcc10, Abcc2, Acin1, Adcy6, Agap1, Ago1, Akap8, Alg12, Anapc2, Anapc5, Ankfy1, Ankhd1, Ankle1, Ankrd11, Ankrd49, Ankrd52, Ap4m1, Arhgef11, Arid3b, Arih2, Asb1, Asb16, Asxl1,
Atg16l1, Atp13a1, Baz1b, Baz2a, Brat1, Brd8, Brd8dc, Brd9, Brpf3, Btbd7, C2cd2l, Cad, Camk2g, Casc3, Ccdc142, Ccdc93, Ccdc9b, Cdan1, Cdk13, Cdk5rap1, Cdk5rap2, Celsr3, Cep250, Cfap44, Chd2,
Chd8, Chmp7, Ciao1, Clcn6, Clcn7, Cmtr1, Cog1, Cog2, Crebbp, Crtc1, Ctns, Cul9, Cyb561d1, Cyb5rl, Dcaf8, Ddx42, Dennd4b, Depdc5, Dgcr8, Dhx16, Dhx35, Dhx38, Dido1, Dis3l, Dmap1,
Dnajc9, Dnmt3a, Drc3, Drosha, Dvl3, Dync1li2, Edrf1, Ehmt1, Ep300, Ep400, Ercc3, Esr2, Ewsr1, Exo5, Exoc3, Extl3, Fam168a, Fam193a, Fbh1, Fbxl19, Fbxo41, Fcsk, Fiz1, Fkbp15, Flii,
Fnbp4, Ftsj3, Gba2, Gbf1, Gcn1, Gigyf1, Gigyf2, Golga1, Golgb1, Gon4l, Gorasp1, Gpat4, Gpatch8, Gtf2ird2, Gtf3c1, Gtf3c2, Heatr5b, Hectd3, Hectd4, Herc1, Herc2, Hexim1, Hif1an, Hnrnpc, Hnrnph1,
Htt, Ift172, Ikbkb, Ikzf4, Incenp, Inppl1, Ints6l, Ints9, Ipo13, Ipo9, Irf4, Jade2, Jrk, Kansl3, Kdm2a, Kdm3b, Khnyn, Kmt2d, Krtcap2, Limd1, Lrrk1, LTO1, Ly6g5b, Madd, Man2a2,
Mapkbp1, Maskbp3, Masp2, Mau2, Mavs, Mcm3ap, Mcm7, Mcoln1, Mdc1, Med12, Megf8, Mettl17, Mga, Mms19, Msl3, Mtmr1, Mtmr3, Mtmr4, Mtrf1, Mysm1, N4bp1, Naa40, Ncapd2, Ncapd3, Ncoa5,
Neurl4, Nf2, Nfatc2ip, Nfe2l3, Nfil3, Nfrkb, Nme6, Nme9, Nol9, Nop9, Nr2c2, Nrf1, Nsd1, Numa1, Nup214, Nxf1, Ogfod2, P2rx5, Pacs2, Pan2, Pank4, Pbx2, Pcnt, Pcsk7, Pdpk1,
Pdpr, Phaf1, Phf12, Phf8, Pi4ka, Pias3, Pigg, Pip4k2b, Pnpla6, Pole, Polg, Polr3a, Pomt1, Pomt2, Ppil2, Ppm1f, Ppp6r1, Ppp6r2, Prdm10, Prdm11, Prdm15, Prpf8, Prr12, Prrc2b, Qrich1,
Rabl2, Rad54l2, Ranbp3, Rbm26, Rbm28, Rbm33, Rbm4b, Rdh5, Rfx5, Rnf123, Rnf213, Rnf216, Rnf220, Rnft1, Rpap2, Rtel1, Rubcn, Rxrb, Sap30l, Saxo6, Sbf1, Sec24c, Setd1b, Setd6, Setdb1,
Sf3b1, Sfswap, Sin3b, Slc35e2, Slc7a6, Sltm, Slx4, Smarcc2, Smarcd1, Smcr8, Smg5, Smpd4, Snrnp200, Snx15, Socs7, Son, Spen, Srcap, Srrm2, Srsf11, Stag3, Stat2, Stimate, Stk11ip, Stk36,
Strada, Strip1, Sugp2, Szt2, Taf6, Taf6l, Taf8, Taok2, Tbc1d13, Tbrg1, Tent4a, Tepsin, Tex261, Thoc2, Tjap1, Tnpo2, Tnrc18, Tnrc6a, Tnrc6b, Tpcn1, Tpr, Trim56, Trim68, Trio, Trrap,
Tsc1, Tsc2, Tubgcp3, Tubgcp6, Tyk2, Ubp1, Ubr4, Ucp3, Usp19, Usp21, Usp24, Usp48, Vmac, Vps11, Vps39, Vps45, Vps52, Wdr55, Wdr6, Wrap73, Ylpm1, Zc3h11a, Zc3h7b, Zfat, Zfp142,
Zfp316, Zfp318, Zfp335, Zfp384, Zfp512b, Zfp592, Zfp618, Zfp641, Zfp646, Zfp687, Zfp740, Zfp831, Zfp879, Zfp94, Zfyve26, Zmym3, Zscan29, Zswim8, Zxdc, Zzef1
